Organism: Mus musculus
Source: Alliance of Genome Resources curated wild-type expression
Aspect: anatomical structure

Genes expressed here (6):
- Lhx1 (LIM homeobox protein 1): (TS23, RNA in situ)
- Cdh4 (cadherin 4): (TS23, RNA in situ)
- Gja1 (gap junction protein, alpha 1): (TS23, RNA in situ)
- Npnt (nephronectin): (TS23, RNA in situ)
- Kdm1a (lysine (K)-specific demethylase 1A): (TS22, RNA in situ)
- Fgf15 (fibroblast growth factor 15): (TS23, RNA in situ)

Structure: degenerating mesonephric tubule of female
Identifier: EMAPA:28978
Parent terms: part of mesonephros of female
